hepatocyte growth factor receptor signaling pathway
Xenopus tropicalis, Gene Ontology annotations

The series of molecular signals initiated by a ligand binding to a hepatocyte growth factor receptor, and ending with the regulation of a downstream cellular process, e.g. transcription.

Identifier: GO:0048012
Synonyms: HGF receptor signaling pathway; HGF receptor signalling pathway
Parent terms: is a cell surface receptor protein tyrosine kinase signaling pathway
Aspect: biological process
Evidence codes: IBA biological aspect of ancestor; IEA electronic annotation

Genes annotated directly (2):
- met (MET proto-oncogene, receptor tyrosine kinase): acts upstream of or within, IEA
- hgf (hepatocyte growth factor): involved in, IBA
